# ophthalmoplegia

Organism: Homo sapiens
Source: Harmonizome dataset GeneRIF Biological Term Annotations
Set type: biological term
Association: gene-biological term associations from literature-supported statements describing functions of genes
Measurement: association by literature curation

Genes (18):
RRM2B, POLG2, MT-TI, TK2, MT-ATP8, TWNK, MTRFR, MT-ATP6, RNR2, OPA1, PDCD5, MYH2, DTNA, POLG, RYR1, TFAM, SLC25A4, POLRMT
